# 18221536-Table1

Organism: Homo sapiens
Source: Harmonizome dataset GeneSigDB Published Gene Signatures
Set type: PubMedID
Association: gene-PubMedID associations by PubMedID of publication reporting gene signature
Measurement: association by data aggregation

Genes (56):
BRCA1 CTCF PRDM2 LCN2 SIM1 HIC1 HOXD11 ADAM23 APBA1 PER1 CDKN1A TMEM45A APC HS3ST2 THBS1 LGALS3BP PCDHGB6 SFN DAPK1 RASSF1 GADD45A GNA15 IGFBP5 TFAP2A GPC3
WT1 GSTP1 SERPINB5 MYB SASH1 APBA2 ESR1 CEACAM5 RB1 ESR2 CDKN2A CEACAM6 PARP12 CCND2 STK11 MGMT IFI27 CYP1B1 TCIM GJB2 PGR CAVIN3 CST6 CDKN2B CFB
ISG15 CDH1 BARD1 TP73 MLH1 SCNN1A

Study: PMID:18221536
Link: http://genesigdb.org/genesigdb/signaturedetail.jsp?signatureId=18221536-Table1
